Organism: Homo sapiens
Source: TransmiR v3, ChIP-seq

Level 1: binding at a predicted promoter (201):
hsa-let-7a-1, hsa-let-7a-3, hsa-let-7b, hsa-let-7d, hsa-let-7f-1, hsa-let-7f-2, hsa-mir-10396a, hsa-mir-10525, hsa-mir-12117, hsa-mir-12122, hsa-mir-12128, hsa-mir-12132, hsa-mir-12136, hsa-mir-1243, hsa-mir-1244-1, hsa-mir-1244-2, hsa-mir-1250, hsa-mir-1258, hsa-mir-1260b, hsa-mir-1284, hsa-mir-1301, hsa-mir-1303, hsa-mir-1305, hsa-mir-132, hsa-mir-153-2,
hsa-mir-182, hsa-mir-183, hsa-mir-185, hsa-mir-1908, hsa-mir-1909, hsa-mir-1910, hsa-mir-1913, hsa-mir-1914, hsa-mir-196a-2, hsa-mir-200a, hsa-mir-200b, hsa-mir-210, hsa-mir-212, hsa-mir-23a, hsa-mir-24-2, hsa-mir-26b, hsa-mir-27a, hsa-mir-2861, hsa-mir-31, hsa-mir-3131, hsa-mir-3132, hsa-mir-3134, hsa-mir-3150b, hsa-mir-3155b, hsa-mir-3158-2,
hsa-mir-3160-1, hsa-mir-3168, hsa-mir-3174, hsa-mir-3183, hsa-mir-3188, hsa-mir-3196, hsa-mir-326, hsa-mir-335, hsa-mir-337, hsa-mir-338, hsa-mir-33b, hsa-mir-342, hsa-mir-3615, hsa-mir-3619, hsa-mir-3621, hsa-mir-3646, hsa-mir-3648-2, hsa-mir-3652, hsa-mir-3664, hsa-mir-3678, hsa-mir-3679, hsa-mir-3680-1, hsa-mir-3688-2, hsa-mir-378h, hsa-mir-3910-1,
hsa-mir-3936, hsa-mir-3941, hsa-mir-3960, hsa-mir-3975, hsa-mir-4284, hsa-mir-4285, hsa-mir-429, hsa-mir-4298, hsa-mir-4308, hsa-mir-4328, hsa-mir-4420, hsa-mir-4429, hsa-mir-4437, hsa-mir-4444-2, hsa-mir-4462, hsa-mir-4476, hsa-mir-4489, hsa-mir-4494, hsa-mir-4505, hsa-mir-4507, hsa-mir-4513, hsa-mir-4530, hsa-mir-4531, hsa-mir-4537, hsa-mir-4538,
hsa-mir-4539, hsa-mir-4540, hsa-mir-4645, hsa-mir-4648, hsa-mir-4654, hsa-mir-4665, hsa-mir-4666a, hsa-mir-4669, hsa-mir-4672, hsa-mir-4686, hsa-mir-4713, hsa-mir-4726, hsa-mir-4729, hsa-mir-4734, hsa-mir-4763, hsa-mir-4802, hsa-mir-4999, hsa-mir-5093, hsa-mir-5195, hsa-mir-548c, hsa-mir-548e, hsa-mir-548f-3, hsa-mir-548h-2, hsa-mir-548o, hsa-mir-548s,
hsa-mir-548v, hsa-mir-548z, hsa-mir-550a-2, hsa-mir-550b-1, hsa-mir-550b-2, hsa-mir-556, hsa-mir-563, hsa-mir-5684, hsa-mir-5690, hsa-mir-5694, hsa-mir-5700, hsa-mir-5707, hsa-mir-587, hsa-mir-593, hsa-mir-595, hsa-mir-608, hsa-mir-6089-1, hsa-mir-6090, hsa-mir-612, hsa-mir-6124, hsa-mir-613, hsa-mir-616, hsa-mir-619, hsa-mir-636, hsa-mir-646,
hsa-mir-647, hsa-mir-6516, hsa-mir-6529, hsa-mir-657, hsa-mir-661, hsa-mir-665, hsa-mir-6726, hsa-mir-6728, hsa-mir-6730, hsa-mir-6731, hsa-mir-6745, hsa-mir-6753, hsa-mir-6754, hsa-mir-6762, hsa-mir-6773, hsa-mir-6775, hsa-mir-6777, hsa-mir-6787, hsa-mir-6810, hsa-mir-6813, hsa-mir-6815, hsa-mir-6821, hsa-mir-6829, hsa-mir-6859-4, hsa-mir-6860,
hsa-mir-6861, hsa-mir-6882, hsa-mir-6887, hsa-mir-7107, hsa-mir-7109, hsa-mir-7112, hsa-mir-7152, hsa-mir-760, hsa-mir-769, hsa-mir-7847, hsa-mir-7853, hsa-mir-8059, hsa-mir-8071-1, hsa-mir-8082, hsa-mir-8089, hsa-mir-92b, hsa-mir-941-1, hsa-mir-941-2, hsa-mir-941-3, hsa-mir-941-4, hsa-mir-941-5, hsa-mir-96, hsa-mir-98, hsa-mir-9898, hsa-mir-9903,
hsa-mir-9986

Level 2: binding at a promoter supported by high-throughput data (44):
hsa-mir-425 hsa-mir-1254-1 hsa-mir-6871 hsa-mir-6761 hsa-mir-4684 hsa-mir-191 hsa-mir-4257 hsa-mir-4760 hsa-mir-621 hsa-mir-4506 hsa-mir-4756 hsa-mir-640 hsa-mir-551a hsa-mir-576 hsa-mir-3920 hsa-mir-6809 hsa-mir-4647 hsa-mir-34a hsa-mir-4480 hsa-mir-3116-1 hsa-mir-6508 hsa-mir-5001 hsa-mir-5047 hsa-mir-6811 hsa-mir-6844
hsa-mir-6847 hsa-mir-6814 hsa-mir-4664 hsa-mir-192 hsa-mir-6776 hsa-mir-4667 hsa-mir-1296 hsa-mir-6827 hsa-mir-4774 hsa-mir-3064 hsa-mir-4485 hsa-mir-5194 hsa-mir-194-2 hsa-mir-8085 hsa-mir-6872 hsa-mir-1237 hsa-mir-3942 hsa-mir-4436b-1 hsa-mir-4758

Transcription factor: ESR2 (estrogen receptor 2)
